negative regulation of intestinal absorption
Macaca mulatta, Gene Ontology annotations

Any process that stops, prevents or reduces the frequency, rate or extent of intestinal absorption.

Identifier: GO:1904479
Synonyms: down regulation of intestinal absorption; down-regulation of intestinal absorption; downregulation of intestinal absorption
Parent terms: is a negative regulation of digestive system process; is a regulation of intestinal absorption
Regulates: negatively regulates intestinal absorption
Child terms with annotated genes: negative regulation of intestinal lipid absorption (2)
Aspect: biological process
Evidence codes: IEA electronic annotation

Genes annotated directly (1):
- HAMP (hepcidin antimicrobial peptide): involved in, IEA

Further genes annotated to more specific terms (2):
ABCG5, ABCG8
